ATP hydrolysis coupled cation transmembrane transport (GO:0099132)
Caenorhabditis elegans, WormEnrichr library Coexpression Predicted GO Biological Process 2018

Set type: genes predicted for the term from their co-expression with genes already linked to it

Genes (150):
sec-23, glo-4, gpd-2, gon-1, C14H10.3, cebp-1, haf-4, gcy-28, Y47G6A.5, C01B10.3, gbf-1, mlt-7, Y41D4A.4, asp-5, K02F3.2, adt-2, mbl-1, copa-1, gcp-2.1, mrp-2, sma-5, tbc-14, Y70G10A.3, smp-2, ceh-18,
rack-1, eps-8, tub-2, vglu-2, vhp-1, nep-2, egl-10, catp-7, prdh-1, unc-82, mgl-2, nkb-1, lin-14, unc-52, ctsa-2, vha-6, deb-1, myo-3, rbc-1, glna-1, aman-3, pmt-1, pbo-4, abt-4, hif-1,
gcy-12, pck-1, lfe-2, AC3.5, ncr-1, eat-17, bar-1, rig-6, pept-3, vab-19, pde-6, mxl-3, gly-5, nhx-8, bli-3, copb-1, C38H2.2, unc-53, kcc-2, emb-9, daf-12, fbl-1, swt-1, mrp-1, pcp-3,
tat-2, tbc-17, lev-11, par-1, kin-2, gck-3, R08F11.1, alp-1, pgp-3, got-1.2, B0303.11, nhl-1, tpa-1, nuo-5, gap-1, egl-4, epg-3, epg-5, ccch-1, men-1, itr-1, pgp-10, F54D1.6, mca-2, plc-1,
pod-2, pat-12, pcp-1, vab-10, R07E3.1, pgp-11, fshr-1, him-4, gon-2, kcc-1, mca-3, nkb-3, ace-2, gtl-1, zipt-2.1, twk-34, camt-1, spl-3, dlk-1, bcat-1, unc-89, unc-116, egl-8, tdo-2, hda-4,
alh-8, pad-1, Y92H12A.2, nhx-4, tax-6, csq-1, mans-2, saeg-1, unc-54, cpna-1, ZC434.9, snf-3, trak-1, sma-10, vha-5, abt-2, gpd-3, C18B2.5, gba-1, unc-22, R11F4.1, tank-1, let-805, klf-1, mlc-1
